# deep dermatophytosis

Organism: Homo sapiens
Source: GenCC gene-disease validity submissions

Genes (1):
- CARD9 (caspase recruitment domain family member 9): strong (autosomal recessive, Genomics England PanelApp)

Identifier: MONDO:0018335
